microRNA set: metaphase/anaphase transition of mitotic cell cycle (GO:0007091)
Species: Mus musculus
Database: miEAA, GO Annotations indirect mature

microRNAs (13):
mmu-miR-136-5p, mmu-miR-143-5p, mmu-miR-15a-5p, mmu-miR-26a-5p, mmu-miR-3067-5p, mmu-miR-30e-5p, mmu-miR-324-3p, mmu-miR-362-5p, mmu-miR-425-5p, mmu-miR-664-3p, mmu-miR-692, mmu-miR-694, mmu-miR-758-3p
